abnormal interfrontal bone morphology
Mus musculus, Mouse Genome Informatics, Mammalian Phenotype annotations of single-gene genotypes

any structural anomaly or presence of a bone between the frontal bones in the skull; an extra bony plate within the anterior fontanelle that is not usually present

Identifier: MP:0008818
Parent terms: is a abnormal neurocranium morphology; is a abnormal viscerocranium morphology

Genes whose perturbation gives this phenotype (6):
- Tet1 (tet methylcytosine dioxygenase 1): Tet1<tuft>/Tet1<tuft> PMID:22246904
- Gli3 (GLI-Kruppel family member GLI3): Gli3<Xt-3H>/Gli3<+> PMID:5806166; Gli3<Xt>/Gli3<Xt> PMID:6049666
- Zic3 (zinc finger protein of the cerebellum 3): Zic3<Bn>/Zic3<Bn> PMID:1018005
- Pfas (phosphoribosylformylglycinamidine synthase (FGAR amidotransferase)): Pfas<Sofa>/Pfas<+> PMID:26234751; Pfas<Sofa-3J>/Pfas<+> PMID:26234751; Pfas<Sofa-4J>/Pfas<+> PMID:26234751; 1 more
- Wnt9a (WNT family member 9A): Wnt9a<tm1.1Chha>/Wnt9a<tm1.1Chha> PMID:16818445; Wnt9a<tm2Chha>/Wnt9a<tm2Chha> PMID:16818445
- sho (shorthead): sho/sho PMID:13893329
